Organism: Homo sapiens
Source: MSigDB 2026.2.Hs, GO biological process

Members (148):
ABHD17A ADAM15 AKIRIN1 ANGPT2 ANXA1 APOA4 APOA5 APOD ASCL3 ATIC AURKA BAAT BAK1 CA3 CAD CAPN3 CCN3 CCNA2 CCNB1 CCND1 CD36 CD81 CD9 CDKN1A CDKN1B
CEBPB CERS2 CFLAR CLDN1 CNTF COX8A CPQ CPT1A CSNK2A2 CSPG5 CTNNA1 CXCL12 DAG1 DHFR DHFRP1 DHH DMD DUSP10 EPHA4 EPPK1 ERBB4 EYS F7 FGF10 FIGNL2
FLT3 FOLR1 FZD9 GAP43 GAS6 GATA1 GATA4 GLI1 GRN GSTP1 GUCD1 HDGFL2 IGF1 IGF2R IGFBP1 IHH IL10 IL6 INPP5F ISL1 JAK2 KIAA0319 KLK6 KREMEN1 LARGE1
LPIN1 MAP1B MAPK1 MAPK8IP3 MCUB MDK MIR199A1 MIR221 MIR222 MIR29B1 MIR431 MIR590 MMP2 MSTN MTR MUSTN1 MYF6 MYMX MYOD1 MYOZ1 NACA NINJ1 NINJ2 NOTCH1 NR0B2
NREP OMG P2RX5 PCNA PDX1 PNPT1 POSTN PPARD PPP3CA PRMT5 PTCH1 PTGFRN PTN PTPN12 PTPRS PTPRU PUM2 RAP1A RGMA RTCA RTN4R RTN4RL1 RTN4RL2 RUNX1 SCARF1
SELENON SERPINA10 SLC22A4 SLC7A5 SOX15 SPAAR SPP1 SRSF5 STK24 TAT TEC TGFB1 TGFBR3 THY1 TMEM182 TNF TOP1 TSPO UCP2 VPS54 VTN XIRP1 YAP1

Gene set: GOBP_REGENERATION
regeneration
Exact source: GO:0031099
